Gene list: myoblast fusion (GO:0007520)
Species: Drosophila melanogaster
Database: FlyEnrichr library GO Biological Process 2018
Set type: genes annotated to a Gene Ontology biological process

Genes (46):
Akt Arf6 Arp3 blow CalpA Ced-12 CG9961 Crk dock foxo Gapdh1 hbs Hem InR kirre lbe lbl lmd mbc Mef2 mib2 Mp20 Pak3 Pfk Pgk
Pglym78 PyK Rac1 Rac2 rols rost rst S6k SCAR sing Six4 siz sls sns Thor mTor Tpi Vav Vrp1 WASp Whamy
